GO term: lysosome organization
Species: Sus scrofa
Database: Gene Ontology annotations
Description: A process that is carried out at the cellular level which results in the assembly, arrangement of constituent parts, or disassembly of a lysosome. A lysosome is a cytoplasmic, membrane-bounded organelle that is found in most animal cells and that contains a variety of hydrolases.
Identifier: GO:0007040
Synonyms: lysosome organisation
Parent terms: is a lytic vacuole organization
Child terms with annotated genes: phagolysosome assembly (11); lysosomal membrane organization (6)
Aspect: biological process
Evidence codes: IBA biological aspect of ancestor; IEA electronic annotation; ISS sequence or structural similarity

Genes annotated directly (2):
- GBA1 (glucosylceramidase beta 1): involved in, IEA; ISS
- LYSET (lysosomal enzyme trafficking factor): involved in, IEA; ISS

Genes annotated directly: involved in, IEA (12):
LAMTOR1, LRRK2, HOOK2, ABCA1, MBTPS1, TFE3, AKTIP, MYO7A, TPCN2, SNAPIN, TMEM63A, ZFYVE26

Genes annotated directly: involved in, IBA (4):
CLVS1, TMEM106B, CLVS2, CLN5

Genes annotated directly: involved in, IBA; IEA (5):
- TFEB (transcription factor EB)
- GNPTAB (N-acetylglucosamine-1-phosphate transferase subunits alpha and beta)
- GAA (alpha glucosidase)
- VPS18 (VPS18 core subunit of CORVET and HOPS complexes)
- FHIP1B (FHF complex subunit HOOK interacting protein 1B)

Further genes annotated to more specific terms (17):
ARF5, ATP10B, CLN3, CORO1A, OSBPL10, OSBPL11, OSBPL9, PIKFYVE, RAB14, RAB20, RAB32, RAB34, RAB39A, RAB7B, RUFY4, SRPX, TMEM175
